striated muscle thin filament
Drosophila melanogaster, FlyBase phenotype annotations (phenotypic class, or the anatomical structure affected)

Genes whose perturbation gives this phenotype (12):
- Act88F (Actin 88F): Act88F<R256C> PMID:20452215; Act88F<G268D> PMID:20452215; Act88F<6> PMID:24586196
- fliI (flightless I): fliI<3> PMID:2113574
- Lasp (lasp): Lasp<1> PMID:25113030; Lasp<y41> PMID:25113030
- mbl (muscleblind): mbl<E2> PMID:9520330; mbl<E16> PMID:9520330; mbl<E27> PMID:9520330
- Mhc (Myosin heavy chain): Mhc<6> PMID:7776366; Mhc<13> PMID:7776366
- Obsc (Obscurin): Obsc<EY15484> (adult stage) PMID:22467859
- sals (sarcomere length short): sals<f07849> PMID:18061565
- sls (sallimus): sls<Ket-14> (embryonic stage) PMID:10629221
- Smn (survival motor neuron): Smn<E33> PMID:17353360
- tw (twisted): tw<unspecified> PMID:20644630
- up (upheld): up<Act88F.PM> PMID:15469415; up<whu> PMID:2124273; up<1> PMID:17603127
- wupA (wings up A): wupA<hdp-5> PMID:1908472; wupA<hdp-3> PMID:1908472; wupA<hdp-4> PMID:1908472
